Organism: Homo sapiens
Source: Alliance of Genome Resources disease annotations
Evidence codes: IAGP association of genotype and phenotype; IEA electronic annotation

Associated genes (2):
- COL2A1 (collagen type II alpha 1 chain): implicated via orthology, IEA based on Col2a1 (Mmu)
- RPL13 (ribosomal protein L13): implicated, IAGP | implicated via orthology, IEA based on rpl13 (Dre)

Associated genes: implicated, IAGP (6):
- DDRGK1 (DDRGK domain containing 1)
- ERI1 (exoribonuclease 1)
- MATN3 (matrilin 3)
- PISD (phosphatidylserine decarboxylase)
- SIK3 (SIK family kinase 3)
- UFSP2 (UFM1 specific peptidase 2)

Further genes annotated to more specific terms (28):
- RAB3B (RAB3B, member RAS oncogene family)
- RMP64 (ribonuclease MRP subunit p64)
- BGN (biglycan)
- RAB13 (RAB13, member RAS oncogene family)
- POP1 (POP1 ribonuclease P/MRP subunit)
- TONSL (tonsoku like, DNA repair protein)
- EXOC6B (exocyst complex component 6B)
- RAB33B (RAB33B, member RAS oncogene family)
- B3GALT6 (beta-1,3-galactosyltransferase 6)
- RAB8A (RAB8A, member RAS oncogene family)
- KIF22 (kinesin family member 22)
- TRPV4 (transient receptor potential cation channel subfamily V member 4)
- RAB12 (RAB12, member RAS oncogene family)
- MIMS1 (mitochondrial inner membrane structural 1)
- MMP13 (matrix metallopeptidase 13)
- PAPSS2 (3'-phosphoadenosine 5'-phosphosulfate synthase 2)
- DYM (dymeclin)
- RAB10 (RAB10, member RAS oncogene family)
- NANS (N-acetylneuraminate synthase)
- SMARCAL1 (SNF2 related chromatin remodeling annealing helicase 1)
- RAB3A (RAB3A, member RAS oncogene family)
- RMRP (RNA component of mitochondrial RNA processing endoribonuclease)
- DDR2 (discoidin domain receptor tyrosine kinase 2)
- SLC13A1 (solute carrier family 13 member 1)
- RAB3D (RAB3D, member RAS oncogene family)
- CCN2 (cellular communication network factor 2)
- RAB8B (RAB8B, member RAS oncogene family)
- RAB3C (RAB3C, member RAS oncogene family)

Disease: spondyloepimetaphyseal dysplasia
An osteochondrodysplasia that results in abnormalities of bone growth located in vertebral column, located in epiphysis, located in metaphysis.
Identifier: DOID:0080027
Synonyms: SPONDYLO-EPI-(META)-PHYSEAL DYSPLASIA
Parent terms: is a spinal disease; is a osteochondrodysplasia
Child terms with annotated genes: spondyloepimetaphyseal dysplasia, Pakistani type (1); spondyloepimetaphyseal dysplasia, Li-Shao-Li type (1); Schimke immuno-osseous dysplasia (1); hyposulfatemia with skeletal dysplasia (1); spondyloepimetaphyseal dysplasia with tracheal stenosis and ectodermal dysplasia (1); spondyloepimetaphyseal dysplasia, Strudwick type (1); spondyloepimetaphyseal dysplasia, Missouri type (1); spondyloepimetaphyseal dysplasia, Genevieve-type (1); anauxetic dysplasia (3); Dyggve-Melchior-Clausen disease (11); metatropic dysplasia (1); X-linked spondyloepimetaphyseal dysplasia (1); spondylometaepiphyseal dysplasia, short limb-hand type (1); spondyloepimetaphyseal dysplasia with joint laxity (3); spondyloepimetaphyseal dysplasia, Sponastrime type (1)
